dihydrolipoamide branched chain acyltransferase activity
Xenopus tropicalis, Gene Ontology annotations

Catalysis of the reaction: N(6)-[(R)-dihydrolipoyl]-L-lysyl-[protein] + 2-methylpropanoyl-CoA = N(6)-[(R)-S(8)-2-methylpropanoyldihydrolipoyl]-L-lysyl-[protein] + CoA. In addition to transferring the 2-methylpropanoyl group when acting on the oxoacid corresponding with valine, this activity also transfers the 3-methylbutanoyl and S-2-methylbutanoyl groups when acting on the oxo acids corresponding with leucine and isoleucine.

Identifier: GO:0043754
Synonyms: dihydrolipoamide branched chain transacylase activity; enzyme-dihydrolipoyllysine:2-methylpropanoyl-CoA S-(2-methylpropanoyl)transferase activity
Parent terms: is a acyltransferase activity, transferring groups other than amino-acyl groups
Aspect: molecular function
Evidence codes: IEA electronic annotation

Genes annotated directly (1):
- dbt (dihydrolipoamide branched chain transacylase E2): enables, IEA
